CEBPA (CCAAT enhancer binding protein alpha)
Homo sapiens, ChEA3 tissue library, muscle

Content: genes co-expressed with the factor in samples of this tissue

Co-expressed genes (300):
FABP4, CIDEC, ADIPOQ, FP325317.1, TRARG1, PLIN1, PLIN4, CFD, CIDEA, GPAM, LIPE, DGAT2, LVRN, TIMP4, THRSP, LPL, LEP, ACVR1C, CHRDL1, ABCD2, LGALS12, KLB, SLC19A3, AQP7, MRC1,
AZGP1, AOC3, GLYAT, SIK2, RP11-407P15.2, ACACB, FZD4, TMEM37, SYNE3, CSF1R, SEMA3G, SGK2, RBP4, RNASE1, PDZD2, VSIG4, STAB1, LYVE1, PPARG, RETSAT, FCGR2C, PECAM1, CD36, EBF1, VKORC1L1,
C1QA, PRKAR2B, PCK1, DDX43P1, SIGLEC1, C1QB, VWF, S100B, ACKR1, PLAAT5, GRK3, C1QC, MS4A4A, DPT, IL10RA, DEFB132, CYBB, EPB41L4B, CD74, FPR3, MPEG1, FOXO1, NPR1, TXNIP, SYK,
CAT, GSN, TACR1, SLCO2B1, MS4A7, LILRB5, STAT5A, GIMAP5, ALDH2, HLA-DRA, PREX2, MMRN2, MNDA, OSBPL6, MAOA, PALMD, PPP2R1B, ITGAM, FCGR2B, STEAP4, AQP7P1, AP000445.1, CILP, SPARCL1, KDM7A,
TMEM140, ALDH3A2, FOLR2, RP11-459D20.1, CDH23, RP11-428I12.1, MS4A14, CD209, RNASE6, HLA-DMB, AC004911.2, PPFIBP2, CCL14, SERPINA15P, CEACAMP1, PFKFB3, TMEM170B, PNPLA2, GPR34, NTRK2, LOC100421166, MYOC, GGTA1P, MYCBP2, CYREN,
GPD1, MS4A6A, TMCC3, GHR, BTNL9, SYNE2, GIMAP8, YES1P1, SCARA5, PTPN6, LONRF3, TMEM273, TNXB, IRF8, HLA-DPA1, LRRK2, PECR, DPEP2, SNCG, HBA2, IL6R, ADRA1A, AOAH, SNX10, CD34,
HBB, NCF4, CDR1, GIMAP4, CYTH4, SHE, AIF1, DOCK8, GPX3, CD300LB, ACSL1, PDE8B, ADIRF, CLEC4GP1, HBA1, SLC7A10, CD163, ARHGAP25, ARHGAP30, SORBS1, FGD5, DLL4, PHYKPL, CHMP1B, CPAMD8,
EZH1, AVPR1A, PDE3B, PTPRS, PLVAP, CD4, ELMO1, FGD3, INPP5D, BCL2, HLA-DRB1, DOCK2, MLXIPL, TMEM132C, HLA-DPB1, ELMOD3, MYO5C, UNGP3, DNAH1, ABCA6, PRF1, LYZ, TLR5, GMFG, ECHDC3,
ASPNAT, RP11-693J15.3, PLA1A, LAPTM5, UVRAG, TLN2, DIPK2B, ADCY4, SYN2, ALDH7A1P1, EIF4EBP2, ANO2, AQP7P2, SLC7A6, SPI1, STAT5B, IP6K3, PIK3R1, SYTL3, VIT, IL16, BTK, FGD2, MTARC1, SNRK,
HDAC4, ARHGAP27, JAML, DHRS7, RP11-19G24.1, RAPGEF3, RP11-344G13.2, CD93, DOC2B, RNF144A, FYB1, CEP68, NCF1, RREB1, MOCS1, FBXO32, MCAM, BIN2, MYO7A, CLEC10A, ZZEF1, SHMT1, GNLY, NFIA, MTURN,
FAM13A, FCER1G, CORO1A, ZNF438, PRXL2A, CTD-3088G3.8, AKR1C8, PPM1L, ARHGEF7, ICAM2, PSTPIP1, BHMT2, ADPRHL1, ADAP2, WDR91, BLCAP, CEACAMP2, LHX6, NRROS, WDFY4, N4BP2L1, SLC10A6, EPB41, CD84, PDK4,
HLA-DRB3, MAFB, ARRDC2, HLA-DQB1, MYF6, E2F3P1, SNN, ADH1C, RAMP3, CYP4B1, EMCN, LCP1, NOVA1, MOB3B, MEOX1, POLR3E, CD86, AP000925.2, NCF2, TNFRSF1B, CLEC1A, KIAA1671, CD300LG, S1PR4, TP63
